Compound: PD227362
Species: Homo sapiens
Database: Probes & Drugs

Targets (5):
- CASP3 (caspase 3): biochemical pActivity 4.48
- AMPC: biochemical pActivity 5.3
- SENP7 (SUMO specific peptidase 7): biochemical pActivity 5.27
- TDP1 (tyrosyl-DNA phosphodiesterase 1): biochemical pActivity 4.4
- MAPT (microtubule associated protein tau): biochemical pActivity 4.8
